# decreased size of the ceratobranchial I

Organism: Xenopus laevis
Source: Xenbase phenotype annotations

An abnormal reduction in the size of the ceratobranchial I.

Genes whose perturbation gives this phenotype (4):
- ihh.S (indian hedgehog S homeolog): morpholino injection PMID:22309705
- fermt2.L (FERM domain containing kindlin 2 L homeolog): morpholino injection PMID:33999995
- ihh.L (indian hedgehog L homeolog): morpholino injection PMID:22309705
- fermt2.S (FERM domain containing kindlin 2 S homeolog): morpholino injection PMID:33999995

Identifier: XPO:0103327
Synonyms: abnormally small ceratobranchial I
